pineal parenchymal tumor of intermediate differentiation
Homo sapiens, Harmonizome dataset DISEASES Text-mining Gene-Disease Association Evidence Scores

Set type: disease
Association: gene-disease associations from automated text-mining of biomedical literature
Measurement: association by text-mining

Genes (10):
ASMT NEU2 PANX1 PPEF1 NEFM SYP SAG PTER RHO ENO2
